Organism: Xenopus tropicalis
Source: Alliance of Genome Resources disease annotations
Evidence codes: IEA electronic annotation

Associated genes (1):
- otulin (OTU deubiquitinase with linear linkage specificity): implicated via orthology, IEA based on OTULIN (Hsa)

Disease: immunodeficiency 107
A primary immunodeficiency disease that is characterized by the development of invasive and severe life-threatening infections with S. aureus affecting the skin and/or lungs and that has material basis in heterozygous mutation in the OTULIN gene on chromosome 5p15.
Identifier: DOID:0061076
Synonyms: IMD107
Parent terms: is a autosomal dominant disease; is a primary immunodeficiency disease; is a lung disease; is a Staphylococcal Infections
